Gene list: KATOIII
Species: Homo sapiens
Database: Harmonizome dataset CCLE Cell Line Gene Mutation Profiles
Set type: cell line
Association: gene-cell line associations by mutation of gene in cell line
Measurement: gene mutation by hybrid capture sequencing

Genes (114):
- TRPS1 (transcriptional repressor GATA binding 1)
- CDK11B (cyclin dependent kinase 11B)
- LMTK2 (lemur tail kinase 2)
- ADAM28 (ADAM metallopeptidase domain 28)
- TFEB (transcription factor EB)
- MYH9 (myosin heavy chain 9)
- CSPP1 (centrosome and spindle pole associated protein 1)
- HAPLN1 (hyaluronan and proteoglycan link protein 1)
- CREB3L2 (cAMP responsive element binding protein 3 like 2)
- DGKG (diacylglycerol kinase gamma)
- BLM (BLM RecQ like helicase)
- PDE4DIP (phosphodiesterase 4D interacting protein)
- NEK3 (NIMA related kinase 3)
- ARFGEF1 (ARF guanine nucleotide exchange factor 1)
- ROCK2 (Rho associated coiled-coil containing protein kinase 2)
- TP63 (tumor protein p63)
- RPS6KA1 (ribosomal protein S6 kinase A1)
- PAX3 (paired box 3)
- FOXO1 (forkhead box O1)
- NPRL2 (NPR2 like, GATOR1 complex subunit)
- ATM (ATM serine/threonine kinase)
- ADCK1 (aarF domain containing kinase 1)
- LRRK2 (leucine rich repeat kinase 2)
- KALRN (kalirin RhoGEF kinase)
- CSMD3 (CUB and Sushi multiple domains 3)
- FN1 (fibronectin 1)
- CACNB2 (calcium voltage-gated channel auxiliary subunit beta 2)
- NSD2 (nuclear receptor binding SET domain protein 2)
- NCAM1 (neural cell adhesion molecule 1)
- NUP153 (nucleoporin 153)
- RUNX1 (RUNX family transcription factor 1)
- RECQL4 (RecQ like helicase 4)
- CDC42BPB (CDC42 binding protein kinase beta)
- DNAH8 (dynein axonemal heavy chain 8)
- ASTN1 (astrotactin 1)
- GRIA3 (glutamate ionotropic receptor AMPA type subunit 3)
- GUCY2C (guanylate cyclase 2C)
- MSH3 (mutS homolog 3)
- SHC1 (SHC adaptor protein 1)
- ADGRG4 (adhesion G protein-coupled receptor G4)
- TCL6 (T cell leukemia/lymphoma 6)
- GAS7 (growth arrest specific 7)
- LATS2 (large tumor suppressor kinase 2)
- MLLT6 (MLLT6, PHD finger containing)
- MAP3K21 (mitogen-activated protein kinase kinase kinase 21)
- EPHA6 (EPH receptor A6)
- ATP10A (ATPase phospholipid transporting 10A (putative))
- FLT1 (fms related receptor tyrosine kinase 1)
- GLI3 (GLI family zinc finger 3)
- ATR (ATR checkpoint kinase)
- TAOK3 (TAO kinase 3)
- INHBA (inhibin subunit beta A)
- TRPM8 (transient receptor potential cation channel subfamily M member 8)
- STARD3 (StAR related lipid transfer domain containing 3)
- TEC (tec protein tyrosine kinase)
- ILK (integrin linked kinase)
- MAP3K14 (mitogen-activated protein kinase kinase kinase 14)
- PIK3C2A (phosphatidylinositol-4-phosphate 3-kinase catalytic subunit type 2 alpha)
- PEX5L (peroxisomal biogenesis factor 5 like)
- ING1 (inhibitor of growth family member 1)
- RPS6KB1 (ribosomal protein S6 kinase B1)
- IL21R (interleukin 21 receptor)
- MYH11 (myosin heavy chain 11)
- STRADA (STE20 related adaptor alpha)
- AAK1 (AP2 associated kinase 1)
- CYP2B6 (cytochrome P450 family 2 subfamily B member 6)
- MYH10 (myosin heavy chain 10)
- PRKDC (protein kinase, DNA-activated, catalytic subunit)
- NOTCH1 (notch receptor 1)
- NPR2 (natriuretic peptide receptor 2)
- FBN1 (fibrillin 1)
- MYLK (myosin light chain kinase)
- ANKK1 (ankyrin repeat and kinase domain containing 1)
- DGKB (diacylglycerol kinase beta)
- AURKC (aurora kinase C)
- NPAP1 (nuclear pore associated protein 1)
- NPR1 (natriuretic peptide receptor 1)
- PIK3C2G (phosphatidylinositol-4-phosphate 3-kinase catalytic subunit type 2 gamma)
- CNTRL (centriolin)
- NR1H2 (nuclear receptor subfamily 1 group H member 2)
- RPGRIP1 (RPGR interacting protein 1)
- STAT5A (signal transducer and activator of transcription 5A)
- PCDH15 (protocadherin related 15)
- FLI1 (Fli-1 proto-oncogene, ETS transcription factor)
- AKAP12 (A-kinase anchoring protein 12)
- FOXP1 (forkhead box P1)
- NLRP10 (NLR family pyrin domain containing 10)
- MAML3 (mastermind like transcriptional coactivator 3)
- ITPR2 (inositol 1,4,5-trisphosphate receptor type 2)
- CDH1 (cadherin 1)
- FBXO11 (F-box protein 11)
- TTN (titin)
- CLTCL1 (clathrin heavy chain like 1)
- DNMT3B (DNA methyltransferase 3 beta)
- CRYBG1 (crystallin beta-gamma domain containing 1)
- PKHD1 (PKHD1 ciliary IPT domain containing fibrocystin/polyductin)
- CDC42BPA (CDC42 binding protein kinase alpha)
- CTBP1 (C-terminal binding protein 1)
- EPO (erythropoietin)
- CEP43 (centrosomal protein 43)
- PICALM (phosphatidylinositol binding clathrin assembly protein)
- HIF1A (hypoxia inducible factor 1 subunit alpha)
- KLK7 (kallikrein related peptidase 7)
- VEGFC (vascular endothelial growth factor C)
- LAMA1 (laminin subunit alpha 1)
- STK31 (serine/threonine kinase 31)
- RUNX2 (RUNX family transcription factor 2)
- HNF1A (HNF1 homeobox A)
- CARD11 (caspase recruitment domain family member 11)
- RPS6KL1 (ribosomal protein S6 kinase like 1)
- EGF (epidermal growth factor)
- LRP1B (LDL receptor related protein 1B)
- AR (androgen receptor)
- MYO18B (myosin XVIIIB)
